Organism: Homo sapiens
Source: Harmonizome dataset CCLE Cell Line Gene Mutation Profiles
Set type: cell line
Association: gene-cell line associations by mutation of gene in cell line
Measurement: gene mutation by hybrid capture sequencing

Genes (316):
IKZF1, MAML3, PRKCB, ULK1, LRP1, EPHA6, NEK3, ECM1, POMK, FLNA, PRKDC, ITPR2, TCF21, TSSK4, BUB1B, MARK4, CTBP2, SEPTIN5, TWF1, RPL22, FLI1, DYRK3, CNTN1, EPHA3, GUCY1A2,
AMER1, GRIA3, ERC1, PPP3R2, EGF, EP300, FLT1, CREBBP, RASGRF1, FANCC, SRPK1, MN1, MCF2, MLLT3, MAPK14, RIMS2, TRPS1, NPRL2, TRIP11, EIF3A, STAT5B, MAP3K11, TP53, ROS1, PCDH15,
PLCG2, MET, RAG1, ETV1, MITF, CDC25A, PTK2, CIT, WNK1, DBF4, MTUS2, PLK3, HDAC2, OMD, PSEN1, TIE1, FGFR3, TENM1, LNX2, ZNF608, FMN2, ARAF, TAF1L, RAD21, RRM2,
CARD10, MSH6, BCR, TP63, REM1, FANCI, MAP3K14, HMMR, BMX, FGFR2, MYLK4, CDK11B, MAPK7, MYH9, MAPKAPK3, AKAP9, EPHB6, PAXIP1, SACS, CACNB2, DDIT3, NTRK1, LRRK2, AURKC, MTOR,
ALPK3, MAPKBP1, EIF2AK3, LMNB1, NCOA3, ZNF423, PEX5L, GNAS, CYSLTR2, NOTCH4, SRSF3, ERCC6, TLR7, PIK3R4, COQ8A, UNC13C, RBPJ, CLTCL1, TFRC, TP53RK, LRP2, PTEN, CDK10, FBN1, TMPO,
NOTCH3, PXDN, ILK, NOTCH2, ROR1, GLI1, ERCC2, HNRNPA2B1, MMP1, RIF1, DST, POU5F1, ABL2, TEC, ABI1, MAP3K4, SHC1, PML, TOPBP1, HDAC4, PIK3C2A, DYRK4, SETDB1, IKBKE, NPR1,
DVL1, PRKAR1B, TRPM8, STARD3, ERCC5, HNF1A, TLR3, CARD14, AKAP4, STK3, BCL9, RPS6KA5, PGR, BCKDK, PARP9, NEDD9, SEMA3B, DCLK3, MECOM, ALPK2, KCNH2, MYLK, MAP3K5, MAP3K1, PIK3C2G,
TGFB3, EIF4E, LZTR1, CSF1R, ARHGEF7, MCM4, BAX, HEPH, DOCK3, CLK3, EPHA4, ARHGAP29, PHF3, ROBO2, RECQL4, ARFGEF1, STK31, ARHGEF10, PLK2, PXN, EIF3H, CDKN2D, RPTOR, RIPK1, NFIA,
MYH1, NSD1, ITGB4, DNMT3B, ADGRG4, ACVRL1, PRKCA, PAX3, PBX1, RIPK4, RGL2, ZNF217, ICAM1, KLK7, MED13L, TNFRSF1B, DYRK2, CACNA1F, PI4KA, MAPK3, MLLT6, ADAM22, XIAP, PRKG1, ACACA,
RGL1, RANBP17, ARHGDIB, PREX2, NR1H2, TNKS2, VRK3, SKIL, FBN2, BCL11B, ASPH, RPGRIP1, FYN, CDC42BPA, TRIM42, FBXW7, ALS2, NBN, IRS2, RPS6KA6, RABEP1, STK10, CDC42, MAPK11, PCM1,
CDKL3, TPR, ADAM28, PDE4DIP, RGS22, VDR, CIC, CASP2, TFE3, CHRNB4, MPL, PIK3R1, MASTL, ANAPC5, AKAP12, CASP9, ING1, KDM5A, PIK3CB, UBE3B, CHD8, LATS2, NCAM1, EPHA1, ELK1,
ARID1A, UBR5, LRGUK, TOX3, PASK, TTN, AAK1, GLI2, CYFIP1, HRAS, NLRP3, EDNRB, PDGFB, HIPK1, TRIM37, PRDM16, TRIO, PIKFYVE, SHH, CARD9, BLNK, TNIK, APBB1IP, PAPPA, STAT5A,
FZD1, LRP1B, GUCY2C, NIPBL, CUBN, RPS6KL1, DLC1, HASPIN, NCOA4, SMARCA4, GAS7, MLF1, DIP2C, NOS2, TRPM6, STAT3

Gene list: AN3CA
